# t70-white-adipose_male_2w

Organism: Rattus norvegicus (genes given as human orthologs)
Source: Harmonizome dataset MoTrPAC Rat Endurance Exercise Training
Set type: tissue sample
Association: gene-tissue sample association by differential expression of gene across tissue samples
Measurement: gene expression by RNA-seq

rat tissue sample identified by [tissue]_[sex]_[age in weeks] (Molecular Transducers of Physical Activity Consortium)

High expression (10):
THEM5, TRIM67, LILRB1, DGAT2L6, SCN3A, FMO1, SLC36A2, SLC25A35, TRBV1, TLCD3B

Low expression (49):
TMEM233 ASB9 LRRC38 ACTC1 ASB12 TCEAL5 KRT25 ART5 HYAL4 KRT77 LIPM SDR16C6P MYH8 ELOVL3 ASB18 SERPINB2 SPINK5 IZUMO1R ROBO4 SBK3 KLK7 TCEAL7 MYPN MYO18B VGLL2
FAM131A MYBPC2 ITPRID1 SYPL2 MYL11 PHF5A ACTN3 MB MYH7 CKM ART1 MYOZ1 NRAP MYH1 NEB APOBEC2 ABRA KLHL41 AMPD1 RYR1 CLCN1 TNNC2 CSRP3 SRPK3
